Organism: Homo sapiens
Source: TFLink, small- and large-scale evidence (part 4 of 5)

Targets, continued:
PHRF1, PHTF1, PHTF2, PHYH, PHYHD1, PHYHIP, PHYHIPL, PHYKPL, PI15, PI16, PI3, PI4K2A, PI4K2B, PI4KA, PI4KB, PIANP, PIAS1, PIAS2, PIAS3, PIAS4, PIBF1, PICALM, PICK1, PID1, PIDD1,
PIERCE1, PIERCE2, PIEZO1, PIEZO2, PIF1, PIGA, PIGB, PIGBOS1, PIGC, PIGF, PIGG, PIGH, PIGK, PIGL, PIGM, PIGN, PIGO, PIGP, PIGQ, PIGS, PIGT, PIGU, PIGV, PIGW, PIGX,
PIGY, PIGZ, PIH1D1, PIH1D2, PIK3AP1, PIK3C2A, PIK3C2B, PIK3C3, PIK3CA, PIK3CB, PIK3CD, PIK3CG, PIK3IP1, PIK3R1, PIK3R2, PIK3R3, PIK3R4, PIK3R5, PIK3R6, PIKFYVE, PIM1, PIM2, PIM3, PIMREG, PIN1,
PIN4, PINK1, PINLYP, PINX1, PIP4K2A, PIP4K2B, PIP4K2C, PIP4P1, PIP4P2, PIP5K1A, PIP5K1B, PIP5K1C, PIP5KL1, PIPOX, PIR, PISD, PITHD1, PITPNA, PITPNB, PITPNC1, PITPNM1, PITPNM2, PITRM1, PITX1, PITX2,
PITX3, PIWIL2, PIWIL4, PJA1, PJA2, PJVK, PKD1, PKD1L1, PKD1L2, PKD1L3, PKD2, PKD2L2, PKDCC, PKHD1L1, PKIA, PKIB, PKIG, PKLR, PKM, PKMYT1, PKN1, PKN2, PKN3, PKNOX1, PKNOX2,
PKP1, PKP2, PKP3, PKP4, PLA1A, PLA2G12A, PLA2G12B, PLA2G15, PLA2G2C, PLA2G3, PLA2G4A, PLA2G4B, PLA2G4C, PLA2G4E, PLA2G4F, PLA2G6, PLA2G7, PLA2R1, PLAA, PLAAT3, PLAAT4, PLAAT5, PLAC1, PLAC8, PLAC9,
PLAG1, PLAGL1, PLAGL2, PLAT, PLAU, PLAUR, PLB1, PLBD1, PLBD2, PLCB1, PLCB2, PLCB3, PLCB4, PLCD1, PLCD3, PLCD4, PLCE1, PLCG1, PLCG2, PLCH1, PLCH2, PLCL1, PLCL2, PLCXD1, PLCXD2,
PLCXD3, PLD1, PLD2, PLD3, PLD4, PLD5, PLD6, PLEC, PLEK, PLEK2, PLEKHA1, PLEKHA2, PLEKHA3, PLEKHA4, PLEKHA5, PLEKHA6, PLEKHA7, PLEKHA8, PLEKHB1, PLEKHB2, PLEKHD1, PLEKHF1, PLEKHF2, PLEKHG1, PLEKHG2,
PLEKHG3, PLEKHG4, PLEKHG4B, PLEKHG5, PLEKHG6, PLEKHH1, PLEKHH2, PLEKHH3, PLEKHJ1, PLEKHM1, PLEKHM2, PLEKHM3, PLEKHN1, PLEKHO1, PLEKHO2, PLG, PLGRKT, PLIN1, PLIN2, PLIN3, PLIN4, PLIN5, PLK1, PLK2, PLK3,
PLK4, PLK5, PLLP, PLOD1, PLOD2, PLOD3, PLP2, PLPBP, PLPP1, PLPP3, PLPP5, PLPP6, PLPP7, PLPPR2, PLPPR3, PLRG1, PLS1, PLS3, PLSCR1, PLSCR2, PLSCR3, PLSCR4, PLSCR5, PLTP, PLVAP,
PLXDC1, PLXDC2, PLXNA1, PLXNA2, PLXNA3, PLXNB1, PLXNB2, PLXNB3, PLXNC1, PLXND1, PM20D1, PM20D2, PMAIP1, PMEL, PMEPA1, PMF1, PMFBP1, PML, PMM1, PMM2, PMP22, PMPCA, PMPCB, PMS1, PMS2,
PMVK, PNCK, PNISR, PNKD, PNKP, PNLIPRP1, PNMA1, PNMA2, PNMA8A, PNMA8B, PNMA8C, PNMT, PNN, PNO1, PNOC, PNP, PNPLA1, PNPLA2, PNPLA3, PNPLA4, PNPLA5, PNPLA6, PNPLA7, PNPLA8, PNPO,
PNPT1, PNRC1, PNRC2, POC1A, POC1B, POC1B-GALNT4, POC5, PODNL1, PODXL, PODXL2, POFUT1, POFUT2, POFUT3, POFUT4, POGK, POGLUT1, POGLUT2, POGLUT3, POGZ, POLA1, POLA2, POLB, POLD1, POLD2, POLD3,
POLD4, POLDIP2, POLDIP3, POLE, POLE2, POLE3, POLE4, POLG, POLG2, POLH, POLI, POLK, POLL, POLM, POLN, POLQ, POLR1A, POLR1B, POLR1C, POLR1D, POLR1E, POLR1F, POLR1G, POLR1H, POLR2A,
POLR2B, POLR2C, POLR2D, POLR2E, POLR2F, POLR2G, POLR2H, POLR2I, POLR2J, POLR2J3, POLR2K, POLR2L, POLR2M, POLR3A, POLR3B, POLR3C, POLR3D, POLR3E, POLR3F, POLR3G, POLR3GL, POLR3H, POLR3K, POLRMT, POM121,
POM121C, POM121L2, POMGNT1, POMGNT2, POMK, POMP, POMT1, POMT2, POMZP3, PON1, PON2, PON3, POP1, POP4, POP5, POP7, POPDC1, POPDC2, POPDC3, POR, PORCN, POT1, POU1F1, POU2AF1, POU2AF2,
POU2AF3, POU2F1, POU2F2, POU2F3, POU3F1, POU3F2, POU3F3, POU4F1, POU4F3, POU5F1, POU6F1, POU6F2, PPA1, PPA2, PPAN, PPARA, PPARD, PPARG, PPARGC1A, PPARGC1B, PPAT, PPCDC, PPCS, PPDPF, PPDPFL,
PPEF1, PPFIA1, PPFIA2, PPFIA3, PPFIA4, PPFIBP1, PPFIBP2, PPHLN1, PPIA, PPIB, PPIC, PPID, PPIE, PPIF, PPIG, PPIH, PPIL1, PPIL2, PPIL3, PPIL4, PPIL6, PPIP5K2, PPL, PPM1A, PPM1B,
PPM1D, PPM1E, PPM1F, PPM1G, PPM1H, PPM1J, PPM1K, PPM1L, PPM1M, PPM1N, PPME1, PPOX, PPP1CA, PPP1CB, PPP1CC, PPP1R10, PPP1R11, PPP1R12A, PPP1R12B, PPP1R12C, PPP1R13B, PPP1R13L, PPP1R14A, PPP1R14B, PPP1R14C,
PPP1R15A, PPP1R15B, PPP1R16A, PPP1R16B, PPP1R18, PPP1R1A, PPP1R1B, PPP1R1C, PPP1R2, PPP1R21, PPP1R26, PPP1R27, PPP1R35, PPP1R36, PPP1R37, PPP1R3B, PPP1R3C, PPP1R3D, PPP1R3E, PPP1R3F, PPP1R3G, PPP1R42, PPP1R7, PPP1R8, PPP1R9A,
PPP1R9B, PPP2CA, PPP2CB, PPP2R1A, PPP2R1B, PPP2R2A, PPP2R2B, PPP2R2C, PPP2R2D, PPP2R3A, PPP2R3B, PPP2R3C, PPP2R5A, PPP2R5B, PPP2R5C, PPP2R5D, PPP2R5E, PPP3CA, PPP3CB, PPP3CC, PPP3R1, PPP4C, PPP4R1, PPP4R2, PPP4R3A,
PPP4R3B, PPP4R4, PPP5C, PPP5D1P, PPP6C, PPP6R1, PPP6R2, PPP6R3, PPRC1, PPT1, PPT2, PPTC7, PPWD1, PQBP1, PRAC1, PRAC2, PRADC1, PRAF2, PRAG1, PRAM1, PRAME, PRAMEF20, PRC1, PRCC, PRCD,
PRCP, PRDM1, PRDM10, PRDM11, PRDM12, PRDM15, PRDM16, PRDM2, PRDM4, PRDM5, PRDM6, PRDM8, PRDM9, PRDX1, PRDX2, PRDX3, PRDX4, PRDX5, PRDX6, PREB, PRELID1, PRELID2, PRELID3A, PRELID3B, PRELP,
PREP, PREPL, PREX1, PREX2, PRH1, PRICKLE1, PRICKLE3, PRICKLE4, PRIM1, PRIM2, PRIMA1, PRIMPOL, PRKAA1, PRKAA2, PRKAB1, PRKAB2, PRKACA, PRKACB, PRKAG1, PRKAG2, PRKAR1A, PRKAR1B, PRKAR2A, PRKAR2B, PRKCA,
PRKCB, PRKCD, PRKCE, PRKCG, PRKCH, PRKCI, PRKCQ, PRKCSH, PRKCZ, PRKD1, PRKD2, PRKD3, PRKDC, PRKG1, PRKN, PRKRA, PRKRIP1, PRKX, PRLHR, PRLR, PRM3, PRMT1, PRMT2, PRMT2IP, PRMT3,
PRMT5, PRMT6, PRMT7, PRMT9, PRNP, PRNT, PROC, PROCA1, PROCR, PRODH2, PROK1, PROKR1, PROM2, PRORP, PROS1, PROSER1, PROSER2, PROSER3, PROX1, PROZ, PRP4K, PRPF18, PRPF19, PRPF3, PRPF31,
PRPF38A, PRPF38B, PRPF39, PRPF4, PRPF40A, PRPF40B, PRPF6, PRPF8, PRPH, PRPS1, PRPS2, PRPSAP1, PRPSAP2, PRR11, PRR12, PRR13, PRR14, PRR14L, PRR15, PRR15L, PRR16, PRR18, PRR19, PRR22, PRR29,
PRR3, PRR34, PRR36, PRR4, PRR5, PRR5-ARHGAP8, PRR5L, PRR7, PRRC1, PRRC2A, PRRC2B, PRRC2C, PRRG1, PRRG2, PRRG4, PRRT1, PRRT1B, PRRT2, PRRT3, PRRT4, PRRX1, PRRX2, PRSS12, PRSS16, PRSS21,
PRSS23, PRSS27, PRSS3, PRSS33, PRSS35, PRSS36, PRSS38, PRSS50, PRSS53, PRSS57, PRSS8, PRTFDC1, PRTG, PRTN3, PRUNE1, PRUNE2, PRX, PRXL2A, PRXL2B, PRXL2C, PSAP, PSAT1, PSCA, PSD, PSD2,
PSD3, PSD4, PSEN1, PSEN2, PSENEN, PSIP1, PSKH1, PSMA1, PSMA2, PSMA3, PSMA4, PSMA5, PSMA6, PSMA7, PSMA8, PSMB1, PSMB10, PSMB2, PSMB3, PSMB4, PSMB5, PSMB6, PSMB7, PSMB8, PSMB9,
PSMC1, PSMC2, PSMC3, PSMC3IP, PSMC4, PSMC5, PSMC6, PSMD1, PSMD10, PSMD11, PSMD12, PSMD13, PSMD14, PSMD2, PSMD3, PSMD4, PSMD5, PSMD6, PSMD7, PSMD8, PSMD9, PSME1, PSME2, PSME3, PSME3IP1,
PSME4, PSMF1, PSMG1, PSMG2, PSMG3, PSMG4, PSORS1C1, PSPC1, PSPH, PSPN, PSRC1, PSTK, PSTPIP1, PSTPIP2, PTAFR, PTAR1, PTBP1, PTBP2, PTBP3, PTCD1, PTCD2, PTCD3, PTCH1, PTCH2, PTCHD1,
PTCHD4, PTDSS1, PTDSS2, PTEN, PTER, PTGDR, PTGDR2, PTGDS, PTGER1, PTGER3, PTGER4, PTGES, PTGES2, PTGES3, PTGES3L, PTGFR, PTGFRN, PTGIR, PTGIS, PTGR1, PTGR2, PTGR3, PTGS1, PTGS2, PTH1R,
PTH2R, PTHLH, PTK2, PTK2B, PTK6, PTK7, PTMA, PTMS, PTN, PTOV1, PTP4A1, PTP4A2, PTP4A3, PTPA, PTPDC1, PTPMT1, PTPN1, PTPN11, PTPN12, PTPN13, PTPN14, PTPN18, PTPN2, PTPN21, PTPN22,
PTPN23, PTPN3, PTPN4, PTPN6, PTPN7, PTPN9, PTPRA, PTPRB, PTPRCAP, PTPRD, PTPRE, PTPRF, PTPRG, PTPRH, PTPRJ, PTPRK, PTPRM, PTPRN, PTPRN2, PTPRO, PTPRR, PTPRS, PTPRT, PTPRU, PTPRZ1,
PTRH1, PTRH2, PTRHD1, PTS, PTTG1, PTTG1IP, PTX3, PUDP, PUF60, PUM1, PUM2, PUM3, PURA, PURB, PURG, PUS1, PUS10, PUS3, PUS7, PUS7L, PUSL1, PVALB, PVALEF, PVR, PVRIG,
PWP1, PWWP2A, PWWP3A, PWWP3B, PXDC1, PXDN, PXDNL, PXK, PXMP2, PXMP4, PXN, PXT1, PXYLP1, PYCR1, PYCR2, PYCR3, PYDC1, PYDC2, PYGB, PYGL, PYGM, PYGO1, PYGO2, PYM1, PYROXD1,
PYROXD2, PYURF, PYY, QARS1, QDPR, QKI, QPCT, QPCTL, QPRT, QRFP, QRICH1, QRSL1, QSER1, QSOX1, QSOX2, QTGAL, QTMAN, QTRT1, QTRT2, R3HCC1, R3HCC1L, R3HDM1, R3HDM2, R3HDM4, R3HDML,
RAB10, RAB11A, RAB11B, RAB11FIP1, RAB11FIP2, RAB11FIP3, RAB11FIP4, RAB11FIP5, RAB12, RAB13, RAB14, RAB15, RAB17, RAB18, RAB19, RAB1A, RAB1B, RAB20, RAB21, RAB22A, RAB23, RAB24, RAB25, RAB26, RAB27A,
RAB27B, RAB28, RAB29, RAB2A, RAB2B, RAB30, RAB31, RAB32, RAB33A, RAB33B, RAB34, RAB35, RAB36, RAB37, RAB39A, RAB39B, RAB3A, RAB3B, RAB3C, RAB3D, RAB3GAP1, RAB3GAP2, RAB3IL1, RAB3IP, RAB40B,
RAB40C, RAB42, RAB43, RAB44, RAB4A, RAB4B, RAB5A, RAB5B, RAB5C, RAB5IF, RAB6A, RAB6B, RAB7A, RAB7B, RAB8A, RAB8B, RAB9A, RAB9B, RABAC1, RABEP1, RABEP2, RABEPK, RABGAP1, RABGAP1L, RABGEF1,
RABGGTA, RABGGTB, RABIF, RABL2A, RABL2B, RABL3, RABL6, RAC1, RAC2, RAC3, RACGAP1, RACK1, RAD1, RAD17, RAD18, RAD21, RAD23A, RAD23B, RAD50, RAD51, RAD51AP1, RAD51AP2, RAD51B, RAD51C, RAD51D,
RAD52, RAD54B, RAD54L, RAD54L2, RAD9A, RAD9B, RADIL, RADX, RAE1, RAET1E, RAET1G, RAET1L, RAF1, RAG1, RAI1, RAI14, RALA, RALB, RALBP1, RALGAPA1, RALGAPA2, RALGAPB, RALGDS, RALGPS1, RALGPS2,
RALY, RALYL, RAMAC, RAMP1, RAN, RANBP1, RANBP10, RANBP17, RANBP2, RANBP3, RANBP3L, RANBP6, RANBP9, RANGAP1, RANGRF, RAP1A, RAP1B, RAP1GAP, RAP1GAP2, RAP1GDS1, RAP2A, RAP2B, RAP2C, RAPGEF1, RAPGEF2,
RAPGEF3, RAPGEF4, RAPGEF5, RAPGEF6, RAPGEFL1, RAPH1, RARA, RARB, RARG, RARRES1, RARRES2, RARS1, RARS2, RASA1, RASA2, RASA3, RASA4B, RASAL1, RASAL2, RASAL3, RASD1, RASD2, RASEF, RASGEF1A, RASGEF1B,
RASGEF1C, RASGRF1, RASGRF2, RASGRP1, RASGRP2, RASGRP3, RASGRP4, RASIP1, RASL10A, RASL10B, RASL11A, RASL11B, RASSF1, RASSF10, RASSF2, RASSF3, RASSF4, RASSF5, RASSF6, RASSF7, RASSF8, RAVER1, RAVER2, RB1, RB1CC1,
RBAK, RBAK-RBAKDN, RBBP4, RBBP5, RBBP6, RBBP7, RBBP8, RBBP8NL, RBBP9, RBCK1, RBFA, RBFOX1, RBFOX2, RBFOX3, RBIS, RBKS, RBL1, RBL2, RBM10, RBM11, RBM12, RBM12B, RBM14, RBM15, RBM15B,
RBM17, RBM18, RBM19, RBM20, RBM22, RBM23, RBM24, RBM25, RBM26, RBM27, RBM28, RBM3, RBM33, RBM34, RBM38, RBM39, RBM4, RBM41, RBM42, RBM43, RBM45, RBM47, RBM48, RBM4B, RBM5,
RBM6, RBM7, RBM8A, RBMS1, RBMS2, RBMS3, RBMX, RBMX2, RBMXL1, RBP3, RBPJ, RBPMS, RBPMS2, RBSN, RBX1, RC3H1, RC3H2, RCAN1, RCAN2, RCAN3, RCBTB1, RCBTB2, RCC1, RCC1L, RCC2,
RCCD1, RCE1, RCHY1, RCL1, RCN1, RCN2, RCN3, RCOR1, RCOR2, RCOR3, RCSD1, RD3, RDH10, RDH11, RDH12, RDH13, RDH14, RDH5, RDM1, RDX, REC8, RECQL, RECQL4, RECQL5, REEP2,
REEP3, REEP4, REEP5, REEP6, REL, RELA, RELB, RELCH, RELL1, RELN, RELT, REM1, REM2, REN, REP15, REPIN1, REPS1, REPS2, RER1, RERE, RERG, RERGL, RESF1, RESP18, REST,
RET, RETREG1, RETREG2, RETREG3, RETSAT, REV1, REV3L, REX1BD, REXO1, REXO2, REXO4, REXO5, RFC1, RFC2, RFC3, RFC4, RFC5, RFESD, RFFL, RFK, RFLNA, RFNG, RFPL2, RFPL3S, RFT1,
RFTN1, RFWD3, RFX1, RFX2, RFX3, RFX4, RFX5, RFX6, RFX7, RFX8, RFXANK, RFXAP, RGCC, RGL1, RGL2, RGL3, RGL4, RGMA, RGMB, RGN, RGP1, RGPD8, RGR, RGS1, RGS10,
RGS12, RGS14, RGS16, RGS17, RGS18, RGS19, RGS2, RGS20, RGS21, RGS22, RGS3, RGS4, RGS5, RGS6, RGS7, RGS8, RGS9, RGS9BP, RGSL1, RHAG, RHBDD1, RHBDD2, RHBDD3, RHBDF1, RHBDF2,
RHBDL1, RHBDL3, RHBG, RHCE, RHEB, RHEBL1, RHEX, RHNO1, RHOA, RHOB, RHOBTB1, RHOBTB2, RHOBTB3, RHOC, RHOD, RHOF, RHOG, RHOH, RHOJ, RHOQ, RHOT1, RHOT2, RHOU, RHOV, RHPN1,
RHPN2, RIBC1, RIBC2, RIC1, RIC3, RIC8A, RIC8B, RICTOR, RIDA, RIF1, RIGI, RIIAD1, RILP, RILPL1, RILPL2, RIMBP2, RIMKLA, RIMKLB, RIMOC1, RIMS1, RIMS2, RIMS3, RIMS4, RIN1, RIN2,
RIN3, RING1, RINL, RINT1, RIOK1, RIOK2, RIOK3, RIOX1, RIOX2, RIPK1, RIPK2, RIPK3, RIPK4, RIPOR1, RIPOR2, RIPOR3, RIT1, RIT2, RITA1, RLF, RLIG1, RLIM, RLN3, RMC1, RMDN1,
RMDN2, RMDN3, RMI1, RMI2, RMND1, RMND5A, RMND5B, RMP64, RNASE11, RNASE2, RNASE4, RNASE6, RNASE7, RNASEH1, RNASEH2A, RNASEH2B, RNASEH2C, RNASEK, RNASEK-C17orf49, RNASEL, RNASET2, RND1, RND2, RND3, RNF10,
RNF103, RNF11, RNF111, RNF112, RNF113A, RNF114, RNF115, RNF121, RNF122, RNF123, RNF125, RNF126, RNF128, RNF13, RNF130, RNF135, RNF138, RNF139, RNF14, RNF141, RNF144A, RNF144B, RNF145, RNF146, RNF149,
RNF150, RNF151, RNF157, RNF166, RNF167, RNF168, RNF169, RNF17, RNF170, RNF181, RNF182, RNF183, RNF185, RNF187, RNF19A, RNF19B, RNF2, RNF20, RNF207, RNF208, RNF212, RNF213, RNF214, RNF215, RNF216,
RNF217, RNF220, RNF223, RNF224, RNF225, RNF24, RNF25, RNF26, RNF31, RNF32, RNF34, RNF38, RNF39, RNF4, RNF40, RNF41, RNF43, RNF44, RNF5, RNF6, RNF7, RNF8, RNFT1, RNFT2, RNGTT,
RNH1, RNLS, RNMT, RNPC3, RNPEP, RNPEPL1, RNPS1, RO60, ROBO1, ROBO2, ROBO3, ROBO4, ROCK1, ROCK2, ROGDI, ROM1, ROMO1, ROPN1B, ROPN1L, ROR1, ROR2, RORA, RORB, RORC, RP1,
RP1L1, RP2, RP9, RPA1, RPA2, RPA3, RPAIN, RPAP1, RPAP2, RPAP3, RPE, RPE65, RPEL1, RPF1, RPF2, RPGR, RPGRIP1, RPGRIP1L, RPH3A, RPH3AL, RPIA, RPL10, RPL10A, RPL11, RPL12,
RPL13, RPL13A, RPL14, RPL15, RPL17, RPL17-C18orf32, RPL18, RPL18A, RPL19, RPL21, RPL22, RPL22L1, RPL23, RPL23A, RPL24, RPL26, RPL26L1, RPL27, RPL27A, RPL28, RPL29, RPL3, RPL30, RPL31, RPL32,
RPL34, RPL35, RPL35A, RPL36, RPL36A, RPL36A-HNRNPH2, RPL36AL, RPL37, RPL37A, RPL38, RPL39, RPL39L, RPL3L, RPL4, RPL41, RPL5, RPL6, RPL7, RPL7A, RPL7L1, RPL8, RPL9, RPLP0, RPLP1, RPLP2,
RPN1, RPN2, RPP14, RPP21, RPP25, RPP25L, RPP30, RPP38, RPP40, RPRD1A, RPRD1B, RPRD2, RPRM, RPRML, RPS10, RPS10-NUDT3, RPS11, RPS12, RPS13, RPS14, RPS15, RPS15A, RPS16, RPS17, RPS18,
RPS19, RPS19BP1, RPS2, RPS20, RPS21, RPS23, RPS24, RPS25, RPS26, RPS27, RPS27A, RPS27L, RPS28, RPS29, RPS3, RPS3A, RPS4X, RPS4Y1, RPS5, RPS6, RPS6KA1, RPS6KA2, RPS6KA3, RPS6KA4, RPS6KA5,
RPS6KA6, RPS6KB1, RPS6KB2, RPS6KC1, RPS6KL1, RPS7, RPS8, RPS9, RPSA, RPTN, RPTOR, RPUSD1, RPUSD2, RPUSD3, RPUSD4, RRAD, RRAGA, RRAGB, RRAGC, RRAGD, RRAS, RRAS2, RRBP1, RREB1, RRM1,
RRM2, RRM2B, RRN3, RRP1, RRP12, RRP15, RRP1B, RRP36, RRP7A, RRP8, RRP9, RRS1, RS1, RSAD1, RSAD2, RSBN1, RSBN1L, RSF1, RSKR, RSL1D1, RSL24D1, RSPH1, RSPH14, RSPH3, RSPH4A,
RSPH6A, RSPO1, RSPO2, RSPO4, RSPRY1, RSRC1, RSRC2, RSRP1, RSU1, RTBDN, RTCA, RTCB, RTEL1, RTEL1-TNFRSF6B, RTF1, RTF2, RTKN, RTKN2, RTL10, RTL5, RTL8A, RTL8B, RTL8C, RTL9, RTN1,
RTN2, RTN3, RTN4, RTN4IP1, RTN4R, RTN4RL1, RTN4RL2, RTP1, RTP4, RTRAF, RTTN, RUBCN, RUBCNL, RUFY1, RUFY2, RUFY3, RUMY1, RUMY2, RUNDC1, RUNDC3A, RUNDC3B, RUNX1, RUNX1T1, RUNX2, RUNX3,
RUSC1, RUSC2, RUSF1, RUVBL1, RUVBL2, RWDD1, RWDD2A, RWDD2B, RWDD3, RWDD4, RXFP1, RXFP4, RXRA, RXRB, RXYLT1, RYBP, RYK, RYR1, RYR2, RYR3, S100A1, S100A10, S100A11, S100A12, S100A13,
S100A16, S100A2, S100A4, S100A5, S100A6, S100A8, S100A9, S100B, S100G, S100P, S100PBP, S100Z, S1PR1, S1PR2, S1PR3, S1PR4, S1PR5, SAA4, SAAL1, SAC3D1, SACK1A, SACK1B, SACK1D, SACK1F, SACK1G,
SACK1H, SACM1L, SACS, SAE1, SAFB, SAFB2, SAG, SALL1, SALL2, SALL4, SAMD10, SAMD11, SAMD12, SAMD13, SAMD14, SAMD15, SAMD3, SAMD4A, SAMD4B, SAMD5, SAMD7, SAMD8, SAMHD1, SAMM50, SAMSN1,
SAMTOR, SANBR, SAP130, SAP18, SAP30, SAP30BP, SAP30L, SAPCD1, SAPCD2, SAR1A, SAR1B, SARAF, SARDH, SARM1, SARNP, SARS1, SARS2, SART1, SART3, SASH1, SASS6, SAT1, SAT2, SATB1, SATB2,
SATL1, SAV1, SAXO1, SAXO2, SAXO4, SAXO5, SAXO6, SAYSD1, SBDS, SBF1, SBF2, SBK1, SBK2, SBK3, SBNO1, SBNO2, SBSN, SC5D, SCAF1, SCAF11, SCAF4, SCAF8, SCAI, SCAMP1, SCAMP2,
SCAMP3, SCAMP4, SCAMP5, SCAND1, SCAND3, SCAP, SCAPER, SCARA5, SCARB1, SCARB2, SCCPDH, SCD, SCD5, SCEL, SCFD1, SCFD2, SCG2, SCG3, SCG5, SCGB1A1, SCGB1D4, SCGB2B2, SCGN, SCHIP1, SCIN,
SCLT1, SCLY, SCMH1, SCML1, SCML2, SCML4, SCN1A, SCN1B, SCN2A, SCN2B, SCN3A, SCN3B, SCN4A, SCN4B, SCN7A, SCN8A, SCN9A, SCNM1, SCNN1A, SCNN1D, SCNN1G, SCO1, SCO2, SCOC, SCP2,
SCPEP1, SCRIB, SCRN1, SCRN2, SCRN3, SCRT1, SCTR, SCUBE1, SCUBE2, SCYGR1, SCYL1, SCYL2, SCYL3, SDAD1, SDC1, SDC2, SDC3, SDC4, SDCBP, SDCBP2, SDCCAG8, SDE2, SDF2, SDF2L1, SDF4,
SDHA, SDHAF1, SDHAF2, SDHAF3, SDHAF4, SDHB, SDHC, SDHD, SDK1, SDK2, SDR16C5, SDR39U1, SDR9C7, SDS, SDSL, SEC11A, SEC11C, SEC13, SEC14L1, SEC14L2, SEC14L4, SEC14L5, SEC16A, SEC16B, SEC22A,
SEC22B, SEC22C, SEC23A, SEC23B, SEC23IP, SEC24A, SEC24B, SEC24C, SEC24D, SEC31A, SEC31B, SEC61A1, SEC61A2, SEC61B, SEC61G, SEC62, SEC63, SECISBP2, SECISBP2L, SECTM1, SEH1L, SEL1L, SEL1L2, SEL1L3, SELENBP1,
SELENOF, SELENOH, SELENOI, SELENOK, SELENOM, SELENOO, SELENOP, SELENOS, SELENOT, SELENOV, SELENOW, SELL, SELPLG, SEM1, SEMA3A, SEMA3B, SEMA3C, SEMA3D, SEMA3E, SEMA3F, SEMA4A, SEMA4B, SEMA4C, SEMA4D, SEMA4F,
SEMA4G, SEMA5B, SEMA6A, SEMA6B, SEMA6C, SEMA6D, SEMA7A, SENP1, SENP2, SENP3, SENP3-EIF4A1, SENP5, SENP6, SENP7, SENP8, SEPHS1, SEPHS2, SEPSECS, SEPTIN1, SEPTIN10, SEPTIN11, SEPTIN12, SEPTIN2, SEPTIN4, SEPTIN5,
SEPTIN7, SEPTIN8, SEPTIN9, SERAC1, SERBP1, SERF2, SERGEF, SERINC1, SERINC2, SERINC3, SERINC4, SERINC5, SERP1, SERPINA1, SERPINA4, SERPINA5, SERPINA6, SERPINA7, SERPINB1, SERPINB13, SERPINB2, SERPINB6, SERPINB8, SERPINB9, SERPINC1,
SERPINE1, SERPINE2, SERPINF1, SERPINF2, SERPING1, SERPINH1, SERPINI1, SERTAD1, SERTAD2, SERTAD3, SERTAD4, SERTM1, SESN1, SESN2, SESN3, SESTD1, SET, SETBP1, SETD1A, SETD1B, SETD2, SETD3, SETD4, SETD5, SETD6,
SETD7, SETD9, SETDB1, SETDB2, SETMAR, SETX, SEZ6, SEZ6L, SEZ6L2, SF1, SF3A1, SF3A2, SF3A3, SF3B1, SF3B2, SF3B3, SF3B4, SF3B5, SF3B6, SFI1, SFMBT1, SFMBT2, SFN, SFPQ, SFR1,
SFRP4, SFRP5, SFSWAP, SFT2D1, SFT2D2, SFT2D3, SFTA2, SFTPA2, SFXN1, SFXN2, SFXN3, SFXN4, SFXN5, SGCB, SGCD, SGCE, SGF29, SGIP1, SGK1, SGK2, SGK3, SGMS1, SGMS2, SGO1, SGO2,
SGPL1, SGPP1, SGPP2, SGSH, SGSM1, SGSM2, SGSM3, SGTA, SGTB, SH2B1, SH2B2, SH2B3, SH2D1A, SH2D1B, SH2D2A, SH2D3A, SH2D3C, SH2D4A, SH2D4B, SH2D5, SH2D6, SH2D7, SH3BGR, SH3BGRL2, SH3BGRL3,
SH3BP1, SH3BP2, SH3BP4, SH3BP5, SH3BP5L, SH3D19, SH3GL1, SH3GL2, SH3GL3, SH3GLB1, SH3GLB2, SH3KBP1, SH3PXD2A, SH3PXD2B, SH3RF1, SH3RF2, SH3RF3, SH3TC1, SH3TC2, SH3YL1, SHANK1, SHANK2, SHANK3, SHARPIN, SHB,
SHBG, SHC1, SHC2, SHC3, SHC4, SHCBP1, SHD, SHE, SHF, SHFL, SHH, SHISA2, SHISA3, SHISA4, SHISA5, SHISA7, SHISA8, SHISAL2A, SHISAL2B, SHKBP1, SHLD1, SHLD2, SHLD3, SHMT1, SHMT2,
SHOC1, SHOC2, SHOX2, SHPK, SHPRH, SHQ1, SHROOM1, SHROOM2, SHROOM3, SHTN1, SIAE, SIAH1, SIAH2, SIAH3, SIDT1, SIDT2, SIGIRR, SIGLEC1, SIGLEC10, SIGLEC12, SIGLEC14, SIGLEC15, SIGLEC5, SIGLEC6, SIGLEC9,
SIGLECL1, SIGMAR1, SIK2, SIK3, SIKE1, SIL1, SIM2, SIN3A, SIN3B, SINHCAF, SIPA1, SIPA1L1, SIPA1L2, SIPA1L3, SIRAL1, SIRAL2, SIRPA, SIRPB1, SIRPB2, SIRPG, SIRT1, SIRT2, SIRT3, SIRT4, SIRT5,
SIRT6, SIRT7, SIVA1, SIX1, SIX2, SIX3, SIX4, SIX5, SIX6, SKA1, SKA2, SKA3, SKAP1, SKAP2, SKI, SKIC2, SKIC3, SKIC8, SKIDA1, SKIL, SKOR1, SKP1, SKP2, SLA, SLA2,
SLAIN1, SLAIN2, SLAMF6, SLAMF8, SLBP, SLC10A2, SLC10A3, SLC10A4, SLC10A7, SLC11A1, SLC11A2, SLC12A1, SLC12A2, SLC12A3, SLC12A4, SLC12A5, SLC12A6, SLC12A7, SLC12A8, SLC12A9, SLC13A1, SLC13A3, SLC14A1, SLC14A2, SLC15A1,
SLC15A3, SLC15A4, SLC16A1, SLC16A10, SLC16A11, SLC16A13, SLC16A14, SLC16A2, SLC16A3, SLC16A4, SLC16A5, SLC16A6, SLC16A7, SLC16A9, SLC17A2, SLC17A5, SLC17A6, SLC17A7, SLC17A8, SLC17A9, SLC18A1, SLC18A2, SLC18B1, SLC19A1, SLC19A2,
SLC1A1, SLC1A2, SLC1A3, SLC1A4, SLC1A5, SLC1A6, SLC1A7, SLC20A1, SLC20A2, SLC22A10, SLC22A11, SLC22A12, SLC22A13, SLC22A14, SLC22A15, SLC22A17, SLC22A23, SLC22A24, SLC22A31, SLC22A4, SLC22A5, SLC22A7, SLC22A8, SLC22A9, SLC23A1,
SLC23A2, SLC24A1, SLC24A4, SLC25A1, SLC25A10, SLC25A11, SLC25A12, SLC25A13, SLC25A14, SLC25A15, SLC25A16, SLC25A17, SLC25A18, SLC25A19, SLC25A20, SLC25A21, SLC25A22, SLC25A23, SLC25A24, SLC25A25, SLC25A26, SLC25A27, SLC25A28, SLC25A29, SLC25A3,
SLC25A30, SLC25A32, SLC25A33, SLC25A35, SLC25A36, SLC25A37, SLC25A38, SLC25A39, SLC25A4, SLC25A40, SLC25A42, SLC25A43, SLC25A44, SLC25A45, SLC25A46, SLC25A47, SLC25A48, SLC25A5, SLC25A51, SLC25A53, SLC25A6, SLC26A1, SLC26A10P, SLC26A11, SLC26A2,
SLC26A3, SLC26A5, SLC26A6, SLC26A7, SLC26A8, SLC26A9, SLC27A1, SLC27A2, SLC27A3, SLC27A4, SLC27A5, SLC27A6, SLC28A1, SLC29A1, SLC29A2, SLC29A3, SLC29A4, SLC2A1, SLC2A11, SLC2A12, SLC2A13, SLC2A14, SLC2A2, SLC2A3, SLC2A4,
SLC2A4RG, SLC2A5, SLC2A6, SLC2A8, SLC2A9, SLC30A1, SLC30A10, SLC30A3, SLC30A4, SLC30A5, SLC30A6, SLC30A7, SLC30A9, SLC31A1, SLC31A2, SLC33A1, SLC33A2, SLC34A1, SLC35A1, SLC35A2, SLC35A3, SLC35A4, SLC35A5, SLC35B1, SLC35B2,
SLC35B3, SLC35B4, SLC35C1, SLC35D1, SLC35D2, SLC35D3, SLC35D4, SLC35E1, SLC35E2A, SLC35E2B, SLC35E3, SLC35E4, SLC35F1, SLC35F2, SLC35F3, SLC35F5, SLC35F6, SLC35G1, SLC35G2, SLC35H1, SLC36A1, SLC36A4, SLC37A1, SLC37A2, SLC37A3,
SLC38A1, SLC38A10, SLC38A11, SLC38A12, SLC38A2, SLC38A3, SLC38A4, SLC38A5, SLC38A6, SLC38A7, SLC38A8, SLC38A9, SLC39A1, SLC39A10, SLC39A11, SLC39A13, SLC39A14, SLC39A2, SLC39A3, SLC39A4, SLC39A5, SLC39A6, SLC39A7, SLC39A8, SLC39A9,
SLC3A2, SLC40A1, SLC41A1, SLC41A2, SLC41A3, SLC43A1, SLC43A2, SLC43A3, SLC44A1, SLC44A2, SLC44A3, SLC44A4, SLC45A2, SLC45A4, SLC46A1, SLC46A2, SLC46A3, SLC47A1, SLC47A2, SLC48A1, SLC49A3, SLC49A4, SLC4A1, SLC4A11, SLC4A1AP,
SLC4A2, SLC4A3, SLC4A4, SLC4A5, SLC4A7, SLC4A8, SLC4A9, SLC50A1, SLC51A, SLC51B, SLC52A2, SLC52A3, SLC5A1, SLC5A11, SLC5A3, SLC5A5, SLC5A6, SLC5A7, SLC5A9, SLC60A1, SLC60A2, SLC61A1, SLC66A1, SLC66A2, SLC66A3,
SLC67A1, SLC67A2, SLC68A1, SLC6A1, SLC6A12, SLC6A15, SLC6A16, SLC6A19, SLC6A20, SLC6A4, SLC6A6, SLC6A7, SLC6A8, SLC6A9, SLC71A1, SLC71A2, SLC71A3P, SLC75A1, SLC7A1, SLC7A10, SLC7A11, SLC7A13, SLC7A2, SLC7A5, SLC7A6,
SLC7A6OS, SLC7A7, SLC7A8, SLC8A1, SLC8A2, SLC8A3, SLC8B1, SLC9A1, SLC9A2, SLC9A3, SLC9A4, SLC9A5, SLC9A6, SLC9A7, SLC9A8, SLC9A9, SLC9B1, SLC9B2, SLC9C2, SLC9D1, SLCO2B1, SLCO3A1, SLCO4A1, SLCO4C1, SLCO5A1,
SLF1, SLF2, SLFN11, SLFN12, SLFN12L, SLFN13, SLFN14, SLFN5, SLFNL1, SLIRP, SLIRP-OT1, SLIT1, SLIT2, SLIT3, SLITRK1, SLITRK3, SLITRK5, SLK, SLMAP, SLPI, SLTM, SLU7, SLX4, SLX4IP, SLX9,
SMAD1, SMAD2, SMAD3, SMAD4, SMAD5, SMAD6, SMAD7, SMAD9, SMAGP, SMAP1, SMAP2, SMARCA1, SMARCA2, SMARCA4, SMARCA5, SMARCAD1, SMARCAL1, SMARCC1, SMARCC2, SMARCD1, SMARCD2, SMARCD3, SMARCE1, SMC1A, SMC1B,
SMC2, SMC3, SMC4, SMC5, SMC6, SMCHD1, SMCO2, SMCO4, SMCR8, SMDT1, SMG1, SMG5, SMG6, SMG7, SMG8, SMG9, SMIM1, SMIM10, SMIM10L1, SMIM12, SMIM13, SMIM14, SMIM15, SMIM18, SMIM19,
SMIM2, SMIM20, SMIM26, SMIM29, SMIM3, SMIM30, SMIM35, SMIM39, SMIM5, SMIM7, SMIM8, SMKR1, SMN1, SMNDC1, SMO, SMOC1, SMOX, SMPD1, SMPD2, SMPD3, SMPD4, SMPDL3A, SMPDL3B, SMS, SMTN,
SMU1, SMUG1, SMURF1, SMURF2, SMYD1, SMYD2, SMYD3, SMYD4, SMYD5, SNAI1, SNAI2, SNAI3, SNAP23, SNAP25, SNAP29, SNAP47, SNAPC1, SNAPC2, SNAPC3, SNAPC4, SNAPC5, SNAPIN, SNCA, SNCB, SNCG,
SND1, SNED1, SNF8, SNIP1, SNN, SNORC, SNPH, SNRK, SNRNP200, SNRNP25, SNRNP27, SNRNP35, SNRNP40, SNRNP48, SNRNP70, SNRPA, SNRPA1, SNRPB, SNRPB2, SNRPC, SNRPD1, SNRPD2, SNRPD3, SNRPE, SNRPF,
SNRPG, SNRPN, SNTA1, SNTB1, SNTB2, SNTG1, SNU13, SNUPN, SNURF, SNW1, SNX1, SNX10, SNX11, SNX12, SNX13, SNX14, SNX15, SNX16, SNX17, SNX18, SNX19, SNX2, SNX20, SNX21, SNX22,
SNX24, SNX25, SNX27, SNX29, SNX3, SNX30, SNX31, SNX32, SNX33, SNX4, SNX5, SNX6, SNX7, SNX8, SNX9, SOAT1, SOAT2, SOBP, SOCS1, SOCS2, SOCS3, SOCS4, SOCS5, SOCS6, SOCS7,
SOD1, SOD2, SOFU1, SOHLH2, SON, SORBS1, SORBS2, SORBS3, SORCS1, SORD, SORL1, SORT1, SOS1, SOS2, SOST, SOSTDC1, SOWAHB, SOWAHC, SOWAHD, SOX11, SOX12, SOX13, SOX14, SOX15, SOX17,
SOX18, SOX2, SOX21, SOX30, SOX4, SOX5, SOX6, SOX7, SOX9, SP1, SP100, SP110, SP140, SP140L, SP2, SP3, SP4, SP5, SP6, SP7, SP8, SP9, SPA17, SPAAR, SPACA3,
SPACA5, SPACA6, SPACA9, SPAG1, SPAG16, SPAG17, SPAG4, SPAG5, SPAG6, SPAG7, SPAG8, SPAG9, SPARCL1, SPART, SPAST, SPATA1, SPATA12, SPATA13, SPATA17, SPATA2, SPATA20, SPATA21, SPATA24, SPATA2L, SPATA31G1,
SPATA31H1, SPATA31J1, SPATA33, SPATA4, SPATA46, SPATA6, SPATA6L, SPATA7, SPATC1, SPATC1L, SPATS1, SPATS2, SPATS2L, SPC24, SPC25, SPCS1, SPCS2, SPCS3, SPDEF, SPDL1, SPDYC, SPECC1, SPECC1L, SPEF1, SPEF2,
SPEG, SPEN, SPESP1, SPG11, SPG21, SPG7, SPHK1, SPHK2, SPI1, SPIB, SPIC, SPICE1, SPIDR, SPIN1, SPIN2B, SPIN3, SPIN4, SPINDOC, SPINK2, SPINK4, SPINK5, SPINK6, SPINK7, SPINT1, SPINT2,
SPINT3, SPIRE1, SPIRE2, SPMAP2L, SPMIP2, SPMIP4, SPMIP6, SPMIP8, SPN, SPNS1, SPNS3, SPO11, SPOCD1, SPOCK1, SPOCK2, SPOCK3, SPON1, SPON2, SPOP, SPOPL, SPOUT1, SPP1, SPPL2A, SPPL2B, SPPL2C,
SPPL3, SPR, SPRED1, SPRED2, SPRED3, SPRING, SPRTN, SPRY1, SPRY2, SPRY3, SPRY4, SPRYD3, SPRYD4, SPRYD7, SPSB1, SPSB2, SPSB3, SPSB4, SPTA1, SPTAN1, SPTB, SPTBN1, SPTBN2, SPTBN4, SPTBN5,
SPTLC1, SPTLC2, SPTLC3, SPTSSA, SPTSSB, SPTY2D1, SPX, SPZ1, SQLE, SQOR, SQSTM1, SRA1, SRARP, SRBD1, SRC, SRCAP, SRCIN1, SRD5A1, SRD5A3, SREBF1, SREBF2, SREK1, SREK1IP1, SRF, SRFBP1

Transcription factor: KDM1A (lysine demethylase 1A)
